HYDROCORTISONE ACETATE
Homo sapiens, Probes & Drugs

Targets (11):
- AMPC: biochemical pActivity 4.25
- ANXA1 (annexin A1): agonist
- AR (androgen receptor): biochemical pActivity 5.42
- CHRM1 (cholinergic receptor muscarinic 1): cellular pActivity 4.75
- HIF1A (hypoxia inducible factor 1 subunit alpha): biochemical pActivity 6.9
- HSD11B2 (hydroxysteroid 11-beta dehydrogenase 2): inhibitor
- HSD3B1 (hydroxy-delta-5-steroid dehydrogenase, 3 beta- and steroid delta-isomerase 1): inhibitor
- LMNA (lamin A/C): biochemical pActivity 7.5
- NR3C1 (nuclear receptor subfamily 3 group C member 1): agonist; drug target
- PGR (progesterone receptor): biochemical pActivity 5.12
- SERPINA6 (serpin family A member 6): biochemical pActivity 7.55
